Set: PMC5728719-elife-28415-fig2-data1.xlsx-13 Front V 13 Trailer DE Dn txt-Name
Species: Homo sapiens
Database: Enrichr library Rummagene signatures
Study: PMC5728719
Set type: gene sets mined from supplementary tables of open-access papers
Resource: https://rummagene.com/

Labelled down (118):
- ABI3BP (ABI family member 3 binding protein)
- ACACB (acetyl-CoA carboxylase beta)
- ADARB2 (adenosine deaminase RNA specific B2 (inactive))
- ADGB (androglobin)
- ADRA2A (adrenoceptor alpha 2A)
- ALOX5AP (arachidonate 5-lipoxygenase activating protein)
- AMIGO3 (adhesion molecule with Ig like domain 3)
- AMPH (amphiphysin)
- ASS1 (argininosuccinate synthase 1)
- ATP6V1G3 (ATPase H+ transporting V1 subunit G3)
- BBOF1 (basal body orientation factor 1)
- BCL11A (BCL11 transcription factor A)
- BCO2 (beta-carotene oxygenase 2)
- BMP3 (bone morphogenetic protein 3)
- BPIFB3 (BPI fold containing family B member 3)
- BRDT (bromodomain testis associated)
- C1S (complement C1s)
- CASQ2 (calsequestrin 2)
- CCDC170 (coiled-coil domain containing 170)
- CFAP65 (cilia and flagella associated protein 65)
- CFAP70 (cilia and flagella associated protein 70)
- CHMP4C (charged multivesicular body protein 4C)
- CHRNA10 (cholinergic receptor nicotinic alpha 10 subunit)
- CHRNA3 (cholinergic receptor nicotinic alpha 3 subunit)
- COL7A1 (collagen type VII alpha 1 chain)
- CPA6 (carboxypeptidase A6)
- CRHR1 (corticotropin releasing hormone receptor 1)
- DMBX1 (diencephalon/mesencephalon homeobox 1)
- DMRT3 (doublesex and mab-3 related transcription factor 3)
- DOCK8 (dedicator of cytokinesis 8)
- DVL1 (dishevelled segment polarity protein 1)
- DVL1P1 (dishevelled segment polarity protein 1 pseudogene 1)
- ELF3 (E74 like ETS transcription factor 3)
- ENO2 (enolase 2)
- FAH (fumarylacetoacetate hydrolase)
- FAM3B (FAM3 metabolism regulating signaling molecule B)
- FGL1 (fibrinogen like 1)
- FMOD (fibromodulin)
- FYB2 (FYN binding protein 2)
- GABRE (gamma-aminobutyric acid type A receptor subunit epsilon)
- GDF10 (growth differentiation factor 10)
- GPM6A (glycoprotein M6A)
- GPR139 (G protein-coupled receptor 139)
- GRB7 (growth factor receptor bound protein 7)
- GRM1 (glutamate metabotropic receptor 1)
- GSG1L (GSG1 like)
- HABP2 (hyaluronan binding protein 2)
- HBZ (hemoglobin subunit zeta)
- HNF1A (HNF1 homeobox A)
- HOXD3 (homeobox D3)
- HS3ST6 (heparan sulfate-glucosamine 3-sulfotransferase 6)
- HYDIN (HYDIN axonemal central pair apparatus protein)
- IL13RA2 (interleukin 13 receptor subunit alpha 2)
- IL20RA (interleukin 20 receptor subunit alpha)
- KCNF1 (potassium voltage-gated channel modifier subfamily F member 1)
- KIT (KIT proto-oncogene, receptor tyrosine kinase)
- KLHDC7A (kelch domain containing 7A)
- KLHL1 (kelch like family member 1)
- LINC02210-CRHR1 (LINC02210-CRHR1 readthrough)
- MAMDC2 (MAM domain containing 2)
- MAP3K15 (mitogen-activated protein kinase kinase kinase 15)
- MAPK8IP1 (mitogen-activated protein kinase 8 interacting protein 1)
- MARVELD3 (MARVEL domain containing 3)
- MATN1 (matrilin 1)
- MDGA2 (MAM domain containing glycosylphosphatidylinositol anchor 2)
- MEGF10 (multiple EGF like domains 10)
- MFAP3L (microfibril associated protein 3 like)
- MGP (matrix Gla protein)
- MLC1 (modulator of VRAC current 1)
- MOXD1 (monooxygenase DBH like 1)
- MYO1H (myosin IH)
- NEUROD1 (neuronal differentiation 1)
- NFATC2 (nuclear factor of activated T cells 2)
- NMUR1 (neuromedin U receptor 1)
- NRAP (nebulin related anchoring protein)
- NTRK2 (neurotrophic receptor tyrosine kinase 2)
- NYX (nyctalopin)
- PLP1 (proteolipid protein 1)
- PLS1 (plastin 1)
- PPP1R1C (protein phosphatase 1 regulatory inhibitor subunit 1C)
- PPP2R2C (protein phosphatase 2 regulatory subunit Bgamma)
- PRDM12 (PR/SET domain 12)
- PSCA (prostate stem cell antigen)
- PSD2 (pleckstrin and Sec7 domain containing 2)
- PTPN6 (protein tyrosine phosphatase non-receptor type 6)
- PTPRQ (protein tyrosine phosphatase receptor type Q)
- RASGEF1C (RasGEF domain family member 1C)
- RPRML (reprimo like)
- RSAD2 (radical S-adenosyl methionine domain containing 2)
- RUSC2 (RUN and SH3 domain containing 2)
- SCUBE2 (signal peptide, CUB domain and EGF like domain containing 2)
- SEZ6L (seizure related 6 homolog like)
- SHISA3 (shisa family member 3)
- SHOC1 (shortage in chiasmata 1)
- SLC16A8 (solute carrier family 16 member 8)
- SLC26A4 (solute carrier family 26 member 4)
- SLC30A10 (solute carrier family 30 member 10)
- SLC6A11 (solute carrier family 6 member 11)
- SLCO4A1 (solute carrier organic anion transporter family member 4A1)
- SNAP91 (synaptosome associated protein 91)
- SSTR2 (somatostatin receptor 2)
- STAP1 (signal transducing adaptor family member 1)
- SUSD3 (sushi domain containing 3)
- SYT6 (synaptotagmin 6)
- SYT8 (synaptotagmin 8)
- SYTL3 (synaptotagmin like 3)
- TAGLN3 (transgelin 3)
- TAL2 (TAL bHLH transcription factor 2)
- TRPC7 (transient receptor potential cation channel subfamily C member 7)
- TRPV4 (transient receptor potential cation channel subfamily V member 4)
- UBXN11 (UBX domain protein 11)
- VIL1 (villin 1)
- WNT7B (Wnt family member 7B)
- WSCD2 (WSC domain sialate O sulfotransferase 2)
- XK (X-linked Kx blood group antigen, Kell and VPS13A binding protein)
- ZBBX (zinc finger B-box domain containing)
- ZBTB20 (zinc finger and BTB domain containing 20)
- ZIC1 (Zic family zinc finger 1)
